Gene list: Leukoencephalopathy with mild cerebellar ataxia and white matter edema ORPHA:363540
Species: Homo sapiens
Database: Enrichr library Orphanet Augmented 2021
Set type: genes associated with a disease
Resource: http://www.orphadata.org/

Genes (101):
- ABCB9 (ATP binding cassette subfamily B member 9)
- ZNRF3 (zinc and ring finger 3)
- POLE (DNA polymerase epsilon, catalytic subunit)
- CCDC85C (coiled-coil domain containing 85C)
- CLCN2 (chloride voltage-gated channel 2)
- SMARCA4 (SWI/SNF related BAF chromatin remodeling complex subunit ATPase 4)
- TBC1D24 (TBC1 domain family member 24)
- ZIC2 (Zic family zinc finger 2)
- VGF (VGF nerve growth factor inducible)
- PLXNA3 (plexin A3)
- USP54 (ubiquitin specific peptidase 54)
- PLEKHH1 (pleckstrin homology, MyTH4 and FERM domain containing H1)
- POMT2 (protein O-mannosyltransferase 2)
- GNG13 (G protein subunit gamma 13)
- ORC6 (origin recognition complex subunit 6)
- MATCAP1 (microtubule associated tyrosine carboxypeptidase 1)
- PLEKHH3 (pleckstrin homology, MyTH4 and FERM domain containing H3)
- SAPCD2 (suppressor APC domain containing 2)
- TPRN (taperin)
- POLR1A (RNA polymerase I subunit A)
- TMEM120B (transmembrane protein 120B)
- CSPG5 (chondroitin sulfate proteoglycan 5)
- FOXRED2 (FAD dependent oxidoreductase domain containing 2)
- SEMA4G (semaphorin 4G)
- ATAD3B (ATPase family AAA domain containing 3B)
- KNOP1 (lysine rich nucleolar protein 1)
- PRR36 (proline rich 36)
- KIF18B (kinesin family member 18B)
- FRMD5 (FERM domain containing 5)
- GOLGA2P7 (GOLGA2 pseudogene 7)
- KIAA1549 (KIAA1549)
- TMC7 (transmembrane channel like 7)
- CAMSAP3 (calmodulin regulated spectrin associated protein family member 3)
- ZDHHC8BP (ZDHHC8B, pseudogene)
- GATD1 (glutamine amidotransferase class 1 domain containing 1)
- ARHGAP39 (Rho GTPase activating protein 39)
- RAB26 (RAB26, member RAS oncogene family)
- WNK2 (WNK lysine deficient protein kinase 2)
- ASPHD1 (aspartate beta-hydroxylase domain containing 1)
- AACS (acetoacetyl-CoA synthetase)
- TMEM145 (transmembrane protein 145)
- WDR62 (WD repeat domain 62)
- RABL6 (RAB, member RAS oncogene family like 6)
- MAMDC4 (MAM domain containing 4)
- SLC6A10P (solute carrier family 6 member 10, pseudogene)
- RECQL4 (RecQ like helicase 4)
- DHRS11 (dehydrogenase/reductase 11)
- EPHA10 (EPH receptor A10)
- APLP1 (amyloid beta precursor like protein 1)
- SEZ6L2 (seizure related 6 homolog like 2)
- VWA5B2 (von Willebrand factor A domain containing 5B2)
- SCARB1 (scavenger receptor class B member 1)
- DPF1 (double PHD fingers 1)
- TYRO3 (TYRO3 protein tyrosine kinase)
- RHPN2 (rhophilin Rho GTPase binding protein 2)
- VARS2 (valyl-tRNA synthetase 2, mitochondrial)
- CKMT1A (creatine kinase, mitochondrial 1A)
- UGT8 (UDP glycosyltransferase 8)
- CBARP (CACN subunit beta associated regulatory protein)
- TCOF1 (treacle ribosome biogenesis factor 1)
- MNX1 (motor neuron and pancreas homeobox 1)
- SRCIN1 (SRC kinase signaling inhibitor 1)
- BCAN (brevican)
- CHRNA5 (cholinergic receptor nicotinic alpha 5 subunit)
- HAP1 (huntingtin associated protein 1)
- PLPP2 (phospholipid phosphatase 2)
- ANO7 (anoctamin 7)
- TMEM132A (transmembrane protein 132A)
- CDCA3 (cell division cycle associated 3)
- CASKIN1 (CASK interacting protein 1)
- SEMA3B (semaphorin 3B)
- PLCD3 (phospholipase C delta 3)
- PPFIA3 (PPFI scaffold protein A3)
- NSD2 (nuclear receptor binding SET domain protein 2)
- B4GALNT4 (beta-1,4-N-acetyl-galactosaminyltransferase 4)
- SLC29A4 (solute carrier family 29 member 4)
- ADGRL1 (adhesion G protein-coupled receptor L1)
- CCDC24 (coiled-coil domain containing 24)
- SPTBN2 (spectrin beta, non-erythrocytic 2)
- CIT (citron rho-interacting serine/threonine kinase)
- IPO9 (importin 9)
- CELSR3 (cadherin EGF LAG seven-pass G-type receptor 3)
- POLR3A (RNA polymerase III subunit A)
- ANKS3 (ankyrin repeat and sterile alpha motif domain containing 3)
- FLRT1 (fibronectin leucine rich transmembrane protein 1)
- GTF2IRD1 (GTF2I repeat domain containing 1)
- MYO19 (myosin XIX)
- PEX26 (peroxisomal biogenesis factor 26)
- MICAL3 (microtubule associated monooxygenase, calponin and LIM domain containing 3)
- DOC2A (double C2 domain alpha)
- WNK4 (WNK lysine deficient protein kinase 4)
- MAST1 (microtubule associated serine/threonine kinase 1)
- BRSK2 (BR serine/threonine kinase 2)
- TONSL (tonsoku like, DNA repair protein)
- LETM1 (leucine zipper and EF-hand containing transmembrane protein 1)
- CGN (cingulin)
- PAK4 (p21 (RAC1) activated kinase 4)
- DBF4B (DBF4B-CDC7 kinase regulatory subunit)
- MYRF (myelin regulatory factor)
- SPIRE2 (spire type actin nucleation factor 2)
- WDR90 (WD repeat domain 90)
